Organism: Rattus norvegicus
Source: Gene Ontology annotations
Aspect: biological process
Evidence codes: ISO sequence orthology

Genes annotated directly (1):
- Mmp9 (matrix metallopeptidase 9): involved in, ISO

Further genes annotated to more specific terms (4):
- Cited1 (Cbp/p300 interacting transactivator with ED-rich tail 1)
- Ctnnb1 (catenin beta 1)
- Osr1 (odd-skipped related transcription factor 1)
- Sall1 (spalt-like transcription factor 1)

GO term: negative regulation of epithelial cell differentiation involved in kidney development
Any process that stops, prevents or reduces the frequency, rate or extent of epithelial cell differentiation involved in kidney development.
Identifier: GO:2000697
Parent terms: is a negative regulation of epithelial cell differentiation; is a regulation of epithelial cell differentiation involved in kidney development
Regulates: negatively regulates epithelial cell differentiation involved in kidney development
Child terms with annotated genes: negative regulation of mesenchymal to epithelial transition involved in metanephros morphogenesis (3); negative regulation of nephron tubule epithelial cell differentiation (1)
